Gene list: bladder carcinoma
Species: Homo sapiens
Database: Harmonizome dataset GWASdb SNP-Phenotype Associations
Description: A carcinoma that forms in tissues of the bladder.. Bladder carcinoma is a carcinoma arising from the bladder epithelium. Approximately 90% of the bladder carcinomas are transitional cell carcinomas. The remainder are squamous cell carcinomas, adenocarcinomas and small cell neuroendocrine carcinomas.|A carcinoma that arises_from tissues of the bladder.|A carcinoma arising from the bladder epithelium. Approximately 90% of the bladder carcinomas are transitional cell carcinomas. The remainder are squamous cell carcinomas, adenocarcinomas and small cell neuroendocrine carcinomas. (Experimental Factor Ontology, EFO_0000292)
Link: http://jjwanglab.org/gwasdb/gwasdb2/gwasdb2/go_trait/HP:0002862
Set type: phenotype
Association: gene-phenotype associations by manual GWAS curation
Measurement: genetic association by data aggregation from genome-wide association and other genetic association studies

Genes (36):
- TACC3 (transforming acidic coiled-coil containing protein 3)
- PSCA (prostate stem cell antigen)
- CLPTM1L (CLPTM1 like)
- SLC14A1 (solute carrier family 14 member 1 (Kidd blood group))
- MYNN (myoneurin)
- LSP1 (lymphocyte specific protein 1)
- UGT1A10 (UDP glucuronosyltransferase family 1 member A10)
- CDKAL1 (CDKAL1 threonylcarbamoyladenosine tRNA methylthiotransferase)
- PAG1 (phosphoprotein membrane anchor with glycosphingolipid microdomains 1)
- MEOX2 (mesenchyme homeobox 2)
- MCF2L (MCF.2 cell line derived transforming sequence like)
- ENPEP (glutamyl aminopeptidase)
- CCDC3 (coiled-coil domain containing 3)
- COL13A1 (collagen type XIII alpha 1 chain)
- LRRC31 (leucine rich repeat containing 31)
- ABLIM1 (actin binding LIM protein 1)
- SNAP47 (synaptosome associated protein 47)
- LOC100507462
- BIN2 (bridging integrator 2)
- RGS6 (regulator of G protein signaling 6)
- CELA1 (chymotrypsin like elastase 1)
- FUT2 (fucosyltransferase 2 (H blood group))
- KIRREL3 (kirre like nephrin family adhesion molecule 3)
- NIBAN1 (niban apoptosis regulator 1)
- ST8SIA6 (ST8 alpha-N-acetyl-neuraminide alpha-2,8-sialyltransferase 6)
- SORBS2 (sorbin and SH3 domain containing 2)
- ROR1 (ROR family WNT receptor 1)
- EML2 (EMAP like 2)
- GRM5 (glutamate metabotropic receptor 5)
- GSG1 (germ cell associated 1)
- CACNA1A (calcium voltage-gated channel subunit alpha1 A)
- GALNT18 (polypeptide N-acetylgalactosaminyltransferase 18)
- CACNB4 (calcium voltage-gated channel auxiliary subunit beta 4)
- LARGE1 (LARGE xylosyl- and glucuronyltransferase 1)
- CASC15 (cancer susceptibility 15)
- IZUMO1 (izumo sperm-oocyte fusion 1)
